Organism: Homo sapiens
Source: miEAA, NPInter mature

microRNAs (1):
- hsa-miR-877-3p

microRNA set: KLRG1
